Gene list: SCS214
Species: Homo sapiens
Database: Harmonizome dataset DepMap CRISPR Gene Dependency
Description: Synovial Sarcoma cell line (Cancer Dependency Map)
Link: https://depmap.org/portal/cell_line/ACH-001280
Set type: cell line
Association: gene-cell line associations by sensitivity of cell line to gene knockdown
Measurement: relative cell proliferation

Genes (1330):
CLEC6A, DUSP26, PBDC1, C8orf58, SCML1, CDC34, MPDZ, OTUD6B, RUFY1, TMEM184A, RPS6KC1, RNF212, TEX12, AGTRAP, TYRP1, PXMP2, GPC4, ADGRV1, SCRN3, USP53, ZBTB43, NEK11, CCNG1, DCUN1D2, SMPDL3A,
MEGF9, NDP, TMEM160, PRSS22, TRPA1, SUMO3, SPATA16, C21orf91, CABYR, DRC4, CALHM2, MB21D2, PLPP2, SS18, FRG1, CRELD2, CDKN2B, PEX11A, NIT1, SERPINB10, SCIMP, KLK10, PPARGC1A, CRBN, SHISA4,
C4orf36, RNF126, MMP25, CYP4V2, XIAP, HOXD8, FBXO21, CKLF, PDCD1, TSLIG3A, AGAP1, PRDM7, TSPYL1, NRIP2, ATG10, PHYHIP, LCA5L, RNF185, ZNF10, ZSCAN9, ZSWIM6, RNF128, CYP2W1, SGTA, SELENOO,
PTGES2, WEE2, GPR101, RRP1B, IL20, STAC3, SSBP4, ANK1, PDP2, TMEM234, SLC16A13, CAPN15, XRRA1, MAP9, SYTL5, FEZF1, BMP1, GFPT2, GTSF1, ATP13A4, TRIM38, AMZ1, TMPO, TMEM145, ATP10B,
SEL1L2, SYCE3, TMEM192, KCNK2, UPRT, SLC26A6, PHRF1, C15orf40, FGF13, ZNF385A, UAP1L1, GFI1B, FOXRED2, SCAMP4, B4GALT6, DAPK1, C19orf44, PHYKPL, LMO7, BAG5, IDO1, GPR82, LAD1, MYLK, IFNA7,
FAM81B, DYNC2LI1, RANBP9, LRRC45, ISOC1, MOB1A, SCAI, PLEKHJ1, SLC13A5, CHD9, TOR1AIP1, ATN1, IQSEC3, TPGS1, SPP2, CCDC77, CDK5RAP2, KREMEN2, PGAM5, BOD1, WFIKKN1, CD99L2, LATS1, UBE2QL1, UVSSA,
LIPI, ZNF84, CIRBP, ZNF76, AP4E1, KLHDC9, TMEM100, LMO3, DMBT1, DCDC2B, MCTP1, TNFRSF9, CCDC88C, GLA, PABIR2, APOBEC3B, F10, DENND5A, IAH1, F11, METTL21A, DFFB, ADAM9, SELENOS, DAGLB,
AUNIP, CCDC127, P2RX2, ARL6IP5, TMEM266, SLC6A12, MLC1, AKAP1, PAFAH1B3, PAQR4, SCIN, ZMYND19, GRAMD2A, PCGF1, VEGFB, PEBP4, LMBRD2, MAT2B, MDH1B, BCL2L13, MACROD1, SASH1, DUSP19, UBE2E3, KLHDC10,
ZNF324, PVR, SPMIP9, DNM1, RIC3, RBM3, MRFAP1, MMP9, KIR3DL3, CEP70, AKAP19, LCN6, METTL26, SULT4A1, CCDC124, ZDHHC14, NECTIN3, DBNDD1, ZNF26, ST8SIA2, TMEM38A, LMNTD2, CALML6, RIDA, PUSL1,
GABBR1, SRARP, PPP2R3A, TMEM207, ASRGL1, LHFPL5, RAB29, EFCAB11, KIAA0408, SAMD3, FOXD3, LYL1, OPTN, NMRAL1, GRK4, LEPROTL1, COA8, SRR, CDC42EP5, PRODH, TMED6, MIER2, AADAT, CNKSR3, SPANXN1,
FAM9C, POLH, OR2T10, NXT2, NUDCD2, WNK3, MICALL2, CRYBA1, C4orf46, GJB7, GMFB, RHBDL1, HSD11B2, CEMP1, CXCL16, PAFAH1B2, PIWIL1, ELL3, ARPC1A, ALKBH4, NLRP11, ORM2, ARL5B, CCDC50, ZFPL1,
MPG, TTLL12, CFAP73, CD200R1, APOBEC1, URGCP, RSPH1, SNAI2, CA11, GIT1, MAN1A1, PBK, ERCC5, SLC35E1, PROX2, LZTS3, CCRL2, CCNT2, NTSR2, BPIFB1, TLCD5, GRM7, SLCO2A1, SLC35E2B, MPC2,
SCPEP1, TTC39B, GPR52, IGSF6, FNDC4, CCDC62, PHF7, GUCA1B, TOPORS, KLHL9, OASL, PRMT8, SPINDOC, FGA, PIH1D2, HPX, FCGRT, IGF1, CHRNG, CAMK2A, MPV17, ZNF77, KCNJ13, UTF1, MPP1,
AQP9, DGCR6, SLC49A3, HPSE, C16orf89, ARRDC1, CERCAM, KRTAP22-2, CBY3, AEBP1, HBQ1, TRAF3IP2, FAM149A, PPIL6, PTPN12, CDKN2AIP, TRIM23, S100B, MAGEB18, ZCCHC4, TMED1, TUT4, TNFRSF10B, CMTM3, KDF1,
TXNDC2, RAB40C, CD22, CRYAB, ACSL6, ADRA2C, POSTN, ANKRD28, GNAT3, BCDIN3D, RALGAPB, MIER3, NAGLU, TRAF4, DAND5, IFNA4, METTL2B, CARD18, IL17RC, CCNL2, MYDGF, TANGO2, GBX2, GNS, ZNF227,
ZC2HC1B, ZNF816, ARHGEF10, TOR4A, PTCHD1, ESD, ZNF446, RNF2, FAP, ZNF140, OAS3, SGTB, TPD52L1, IMMP2L, AIF1L, AK8, WFDC3, MYCT1, ZSWIM1, ACACB, TMEM128, PTK6, PIAS2, DAP, EPS8L1,
LRRIQ4, MFSD8, CNOT6, SETD3, FAM124B, EID2B, NKX6-2, GYPE, FAM168B, RBP5, TBCEL, SGCA, TP53AIP1, MOB3A, MST1R, CGRRF1, TRPM5, LPO, STRC, DHRS9, MOCS2, PSMD9, TRIOBP, TMEM256, KIAA0753,
SLC36A1, LCN2, MYO18A, LMAN2, MAFK, ARSJ, ADGRB3, TPH2, AGO4, PARP12, BBLN, R3HCC1L, PARD6G, OLFM3, RING1, ITFG2, TPPP3, FDXACB1, OR4L1, NRAP, USP20, BBOF1, RNF169, CANX, LDOC1,
SERPINF2, ZZEF1, OR2AG1, ZNF628, PNPLA2, TNS2, HTR1D, PAQR3, ZNF576, ABHD6, CACFD1, PTF1A, ABCD2, GM2A, ANO6, ZNF235, RAD18, SYT16, DBN1, ACBD6, FGF20, GPX8, GLI1, PSAT1, SMIM18,
CDK18, SLC9A2, MS4A6E, CR2, METTL2A, GASK1B, TRIM32, RAD54L2, ZNF711, TLN2, SNAI3, DKK1, SGK1, TRAK2, PDE6D, MCRIP2, CPTP, SMARCA1, CSTB, TCTN2, ADAMTS8, CCSER1, MPO, ASPSCR1, TUBB6,
FAM76A, LIPG, GLI4, LYPD6, IL17RD, LBR, RNF216, LPGAT1, CYP21A2, GAST, PNPO, TIGAR, ZNF850, NCALD, TXNL1, PGRMC1, CLPSL1, ZNF334, ZNF45, PTPRA, SCD5, TPD52L2, PCBP4, PHC3, RNASE11,
ARRDC5, LNX1, ZNF114, FKBP2, SLC1A7, TEX36, MYNN, TCEAL7, CRTAP, VAMP1, PAX1, LGALS3BP, CHGA, FILIP1, SIGMAR1, GIMAP8, DSG1, QPCT, AACS, NOTUM, CATSPERE, FBXL16, DCLRE1A, ZC3H14, TMEM276,
AHNAK2, CBR3, DAW1, CCNI, KCNG4, PSPH, ADORA2B, PLEKHH1, HCAR3, CACNG4, MSR1, G3BP2, RSAD2, CPS1, PGBD2, ANXA11, ZNF470, OR4P4, CDHR2, NOCT, GRIA2, KLHL2, PYCR1, TMEM170B, DDI2,
EFCAB3, PLEKHG6, SETBP1, ZDHHC22, KRTAP24-1, DIPK1B, AGTR1, P4HB, NCKAP1L, COL24A1, DEPP1, PHKA2, SULF1, CLEC4D, DPP8, ELK4, PLEC, PSMF1, ALKBH5, KIF24, TNFRSF12A, PPIP5K1, ZNF596, COL6A3, PTPRM,
CAMK2D, GJC3, ZBTB7C, LMF1, PRMT7, ANO9, CIMAP2, TNFRSF14, TMEM247, CHD3, OTUD3, PROCA1, RAB34, LTN1, CIZ1, SPRY2, CIART, YIF1A, MYOC, CCDC171, DRC12, SSX2IP, SSUH2, ABCB8, AS3MT,
RADX, GJA4, CDKN1A, CCNY, DEDD, SCN9A, ICA1, S100A11, ARL8A, OR6A2, CD70, SYTL2, LGALS2, QTRT1, SERPINB5, HSD17B1, PATZ1, PYGM, KIAA1328, WWC2, PHLDA3, ZNF804A, PYHIN1, CLSTN3, KDM4B,
TRAFD1, ARF3, RRH, MEOX1, REX1BD, TRPV1, MCCC2, CAMTA1, ADIG, SLC4A1AP, CNIH1, SPACA4, GPR63, MMP23B, SRPX2, TYW1, TEX26, RAC3, HSD17B8, FBXO46, GRTP1, BDH1, TLCD1, TGFB2, DPYD,
ZNF578, CNIH4, LILRA2, PFN4, NUFIP2, RIN1, SLC35F6, PAQR6, NBEA, CYP3A5, CPA5, GOPC, ARMH1, FBXO28, ADGRL3, RNF213, SEMA4G, MDP1, SYCE1L, MARVELD2, ZNF16, GALNT2, F8, MT1M, MKS1,
SAXO6, ZNF695, INPP5E, SH3BGRL, LRWD1, VIL1, EYA1, ACOX2, VRK3, RNF111, LCN8, SMPDL3B, ERMARD, PXYLP1, MFSD11, SIGLEC1, TMEM62, CZIB, SMIM7, TMEM240, PANK3, CHD2, NPVF, RAVER2, ARFGEF2,
TLE6, APOL1, RWDD1, RGS10, CYP46A1, MEGF6, CDK16, YBX3, DPH7, CYP2A6, RUFY3, TVP23A, MBOAT1, MINDY3, VENTX, ARHGEF33, ATG16L1, SCNN1D, FANCF, NAPRT, BRIP1, PTGS1, PLLP, KIAA1549L, ME2,
ZNF791, AMOT, ZNF599, CPNE3, C9, ATAD3B, LTC4S, CTNNB1, IQCC, TLR2, TRIM65, NCR2, DGAT2L6, AFMID, SPTBN5, ZNF211, UPF3A, GAS2L1, GUSB, PHF3, TFDP2, SLC6A13, MEX3A, CLDN6, GAPT,
MUC4, HES5, LRTM2, FAAP20, KISS1R, POLM, RDM1, CCDC15, CEACAM3, TMEM244, KLF1, NRN1, CCDC167, ZNF829, METTL8, MTFR1L, TMC4, PNLIPRP1, EIF4H, LACRT, AKIP1, CHAMP1, PRKCA, ZNF486, LIN7C,
NT5M, HCFC1R1, PCED1A, PDIA4, GCNT4, STAP1, LYSMD3, MOG, C18orf54, GOLGA3, HCN1, FLYWCH1, FSCB, CEP57L1, RNF34, ADAMTSL1, ZNF600, SLC25A42, CENPB, SNORC, TMT1B, MUC20, NLK, TTC21B, MTERF2,
USP46, CPT2, B4GALT2, RAB24, OLIG3, ATP13A3, MAT1A, GABRG2, TCF25, UBXN6, SLC17A2, NFIL3, PLA2G1B, CDC37L1, WDR90, EGR4, IDH1, CAMK1D, SRD5A1, BAIAP3, RGS19, EOGT, TMED9, DECR2, RAPGEF4,
ANKRD16, NAIF1, PRMT2IP, GSTA1, ATP6V1C2, MAPK8IP1, ALDH6A1, CYTH4, GSTA5, RAB15, DOCK3, FAM47C, LMOD1, SERPINE2, CIBAR1, LTK, OR9G4, SPSB3, IL1RAP, SFXN1, POU6F2, MXI1, BRICD5, INO80D, HELB,
CREBBP, RAD21L1, PATJ, GOLGA1, IFT38, SLC49A4, PPM1D, ALKBH3, TAOK3, ZNF234, PCDH15, EXT1, DEFB131A, PDXK, TMSB4X, CMC2, TBC1D13, INSYN1, HES4, PATE4, CAPN1, HPS1, PNPLA8, EIF4EBP2, TRIP11,
ZNF30, TDP1, LIMD2, NAPB, CARD8, BORCS8, NIF3L1, ZFP62, LRRC40, SPG7, EML6, PRODH2, ZNF655, UGT1A9, EPHA5, TRPM8, CLRN3, UIMC1, H1-6, VTN, NR5A1, IL4, DISP1, ZMYND12, FAM162A,
CEACAM19, ULK1, DCAF17, OLFML1, HROB, EEF1AKMT3, CBR4, FGF9, NOL4, RPUSD2, CDC42BPG, COL6A1, PPP1R37, SLC16A12, CCNYL1, MYL5, RAB5A, INHBE, ZNF772, CCDC182, LUZP4, PAG1, UBAP2, USP17L13, NME4,
STARD9, ARHGAP21, LYPD4, PLXND1, MAS1, ANXA10, WIPI2, ACSM5, TRIM46, PYGL, NENF, ZUP1, JAZF1, PHLPP2, SRRM2, FRK, FAM8A1, CTNNAL1, PLIN1, CARD9, RTP4, ARHGDIG, RAP2C, AIMP2, KRTAP15-1,
WRNIP1, SERPINF1, ATXN7L1, CTRC, RIMS2, WWC1, DOCK11, NIPSNAP3B, LORICRIN, OARD1, BCL7B, LRRN2, ZNF354B, ROPN1L, CDHR5, VPS26B, PKIA, NRN1L, CLCN4, SATL1, ZNF692, NUDT22, PNOC, HOXD10, CRIP1,
SRRD, CATSPERD, FGL2, OSBP2, SVOPL, ZNF200, LGALS7B, NGB, IGFL4, SCARB1, LAIR1, RIMKLA, SPMIP3, ZBTB3, DNER, SLC5A5, SELENON, LAYN, TXLNG, GPRIN1, TMC7, POLL, CELF2, PCM1, LRRIQ1,
RAG1, LRRC34, SMOC1, SLC25A22, ZNF425, ANGPT2, GALK1, ZNF696, SFXN4, XYLT2, SLAIN1, DYDC1, RSF1, ETV2, SNX22, GRINA, PGM1, CLCN5, CAPSL, DMPK, SAFB2, COIL, RGS2, SH3BP5L, SLC66A1,
NUB1, ABHD3, RABAC1, BEND7, ACRV1, TCF4, KCNMB3, C8orf82, TYR, ATP4B, UNC5A, NFKBIA, OLAH, SLAMF9, SMYD2, KCTD13, CHRDL1, TRIM55, SUGCT, GMPR, LCE3A, C16orf95, ZNF343, LDHD, CPNE9,
TST, PBX3, AEBP2, MAPRE2, DCK, HOXA1, PRDX5, GH2, NT5DC1, KCNK16, MAPK15, PUM2, TRMT2A, LOXL3, MON2, SIGLEC7, IGFLR1, PFKFB1, OPN1SW, OR6B2, CALR, NOS3, TIA1, ZNF157, PHACTR3,
PSCA, TAF4B, EME2, NME2, TP53I13, TMEM9, KRTAP22-1, IFNA6, CCDC81, LAMP2, CYP11A1, MICALL1, STUM, TBK1, GPR20, BFSP1, CSRP3, MTHFSD, OR5H15, IFRD1, TAOK1, PRKAA2, NAP1L3, IL34, PALB2,
SAFB, KBTBD7, APOC1, ZNF451, PDK1, CRIM1, OS9, PRKAB1, CTDSP2, CC2D2A, TUBB2B, FOXH1, FAM20C, IL15RA, LIPM, PSG5, MAPRE1, FOXS1, THUMPD2, MGAT4B, TTC33, GZMB, CDX4, OR5P3, ASB10,
PRDX2, PPDPF, ZNF33A, CENPX, ATE1, ZCCHC10, HMGA2, PVRIG, GNAI1, ZBTB26, QSOX1, ZBTB42, GOLGA5, CBLN2, SUCLG2, BMPER, ATG4C, VWA1, TXLNA, DTHD1, GPR132, MYRF, CUTA, NUDT2, PHKB,
DEFB119, TSPAN6, ABHD11, PRR7, PIGN, ERBB4, RPL41, BRCA1, CHODL, COMMD7, ANGEL1, GADD45B, KLRB1, KIF21B, B3GALT4, TECPR2, CSH2, ADRB1, TMEM255A, CPT1B, SH2D1B, DDIT3, TMEM175, ALDH1L2, SLC9A3,
PTPRB, ZFAND4, SLC27A5, CCDC170, ATXN7L3, IGFALS, KCNN2, UCN3, GLRX3, PDE1A, MSRB1, MYH1, ANO2, PCDH18, ASB12, SPATA25, PTPRZ1, ZNF664, NCOA7, MYOF, KCNA7, EIF4E1B, DESI1, CNTROB, TMX3,
PTTG1, CRISP3, PDE1B, ZNF250, DNTT, SCN4B, BFSP2, ULK2, TUBA1A, CRX, TBCCD1, TBX22, SERPINA10, DCLK2, CGB7, NXPH1, PGLYRP1, WDR76, BTBD10, CITED1, YAP1, PGAP6, CORO6, KBTBD2, DVL1,
NIPSNAP1, INVS, DCTD, VEGFD, CD8A, OTC, ASIC5, ZSCAN25, OR2Y1, CCDC169, MARCHF9, GBGT1, DAPK2, SLC10A6, GALK2, TIGD2, IL21, ARL2BP, DHTKD1, SMARCD2, IZUMO4, GABRA1, NABP2, NPHP1, SLC2A14,
GRIK5, PARP10, LONRF1, PCDHB15, PRMT2, C3orf62, MIOX, ELAVL2, UBAP2L, ATXN2, PSME2, TRAM1L1, QRICH2, SLC22A8, HOMER3, IL18, CCNO, COL7A1, H2BC18, SIX5, LRRC46, H3C1, FHL1, ZKSCAN2, GPATCH2,
METRN, AFAP1L2, CCDC110, RAD54L, ANXA2R, AHR, NID1, HELZ2, ZNF415, VRK2, NTPCR, RSPO3, TNNI1, SLC12A9, CLEC4E, SPATA13, C22orf31, TMEM39B, UPK1B, FBXO36, MEIOC, COL3A1, DKK4, LOXL1, NEK6,
CDK2AP1, TMEM121, CDCA3, FYCO1, REV3L
